microRNA set: TFIIB-class transcription factor binding
Species: Homo sapiens
Database: miEAA, miRPathDB GO Molecular function mature

microRNAs (1):
hsa-miR-130b-3p
